patchy changes of bone mineral density
Homo sapiens, Harmonizome dataset GWASdb SNP-Phenotype Associations

Patchy (irregular) changes in bone mineral density. These changes can either be patchy reduction or increase of mineral density as seen on x-rays. Depending on the pathomechanism and the underlying disease, these changes can either appear solely as reduction or increase or as a combination of both (patches of bone showing an increased density while others are affected by reduction of mineral density). (Human Phenotype Ontology, HP_0010658)

Link: http://jjwanglab.org/gwasdb/gwasdb2/gwasdb2/go_trait/HP:0010658
Set type: phenotype
Association: gene-phenotype associations by manual GWAS curation
Measurement: genetic association by data aggregation from genome-wide association and other genetic association studies

Genes (365):
HLA-DRA, IL23R, STAT4, TSBP1, LPP, ATG16L1, NOTCH4, TNXB, BLTP1, OTUD3, ATXN2, ITGAM, HLA-DPA1, ERBB3, BAG6, TAP2, MCCD1, CARINH, HLA-F-AS1, EHMT2, CLEC16A, HLA-DMB, C2, NAA25, CD58,
NKX2-3, ETS1, CTSH, HLA-DQA2, HLA-DQB2, HLA-DRB4, IL13, EVI5, TAGAP, ZGPAT, CFB, TRAF1, TNFRSF1A, TNFSF14, AHI1, TNPO3, LACC1, BTNL2, PUS10, TNIP1, HLA-DQA1, TNFAIP3, GSDMB, CEP43, MST1,
MMEL1, BACH2, GLIS3, ANKRD55, CD86, SIRPG, IL2RA, HLA-DMA, CCR6, CD69, IFIH1, PRKD2, CYP24A1, METTL1, CDSN, PSORS1C1, POU5F1, CTLA4, CBLB, STAT3, SP140, PTPN2, TNFSF15, TCF19, SLC30A7,
KIF1B, BANK1, RNF5, BRD2, NCOA5, SPRED2, PPT2, CDKAL1, ZMIZ1, STAT2, LOC100506459, ITLN1, JAZF1, INAVA, ATXN2L, AGAP2, HORMAD2, SBNO2, DHX16, ICOSLG, AGER, TIMMDC1, MALT1, CD247, CD6,
IGF2, PHRF1, DKKL1, MAPK1, ZNF767P, SKAP2, ICOS, RNASEL, HLA-DPB1, PXK, PLEK, PVT1, ARHGAP31, CD40, CLECL1, CD226, SPATA2, MPV17L2, MERTK, C6orf15, ADAD1, SLC15A2, UBASH3A, BATF, CIMAP1B,
IL7R, CTNNA3, MLANA, ZFP90, LOC100506047, SLC44A4, IL17REL, MACIR, FAM107A, HLA-F, RPS6KB1, KCNMA1, ZBTB46, MANBA, SOX5, PRRC2A, HSPA1L, WHR1, MGAT5, EPS15L1, SKIC2, HCG22, HACE1, PRKRA, SPEF2,
LOC100294145, NELFE, SAE1, AK5, SUMF1, MSH5, MPHOSPH9, MYNN, SNHG28, TMEM39A, CLSTN2, SYK, GRB10, ARHGEF10, GPC5, PVR, ZNF433, KIF21B, VAV2, TRIM31, KANK1, MUCL3, LINC01551, ASAP1, PDZRN4,
CSMD1, LEKR1, NDFIP1, DNAJB11, RAPGEF5, RPL5, RREB1, RELN, FCRL3, NRXN1, MOG, C1GALT1, ALPK2, TRIM2, EGFL6, CHST12, PLCL2, NLRP11, CARMIL1, SLC24A3, TIAM1, TOGARAM2, TLL1, PCSK5, YWHAG,
MET, AXDND1, OPCML, TG, KPNB1, IL12A, LOC100506023, NCKAP5, GPR75-ASB3, SAMD12, VTI1A, POPDC3, POU2F3, FHIT, DDX39B, IMMP2L, HSDL1, ETV6, CDH18, PCDH7, DYSF, DIPK1A, ELMO1, ERBB4, PHACTR2,
HS6ST3, TRIM10, HDAC9, SDCBP2, NXN, TBC1D4, CLDN14, RNF213, PARD3B, TNKS, SMAD3, EFNA5, APBB1IP, MCTP2, CNDP2, GRM7, DGKQ, DPPA2, PKIA, HEMK1, RBMS3, CCHCR1, MAML3, GATC, CYFIP1,
NKAIN2, ALDH1A2, EVA1A, HSD17B2, CD300A, ZNF423, NSD1, CASK, COL27A1, SLIT3, NPHS2, DENND1A, ERG, TGFBR3, LRRC4C, PSORS1C2, ANKRD26P3, GRIK1, NRG1, GALNT17, CTNND2, STX8, E2F5, MAGEB10, TNP2,
RBFOX1, TRAPPC9, ST6GALNAC3, LOC388210, CACNA2D1, CPVL, MUC22, PTCHD1-AS, CPE, KSR2, ARHGEF12, CADM2, MUC21, SYN3, ZBTB20, CRACD, CPNE4, AACS, RIN2, BABAM2, ARHGEF3, TRIM26, ASB3, APOM, DNAAF4,
A2ML1, PLXNA2, CNTN6, ROBO2, OSBP2, NCF4, IL6, EPHA6, SFSWAP, LOC158435, RPS6KA1, ARHGAP17, PPP3CA, ZFP69, IL7, RAB3B, HNRNPLL, RRP1B, ALK, ARMC9, GFI1, AGBL1, KDM4C, TSPAN16, IRAK2,
GRIK4, GIMAP1-GIMAP5, DSCAML1, NOL10, TENM4, CENPM, AGPAT1, CHODL, RSPO2, NPAS3, C1QB, SUSD3, DOCK2, SORBS2, CADPS2, FBXO32, USP8, HPGDS, DNM3, LRRK1, UNC5B, PTGER3, CTNNA2, ICAM3, PDZD2,
CDH11, TTYH2, IL12RB2, HAPLN1, COL25A1, PAK5, TAFA1, MXD1, HDGFL3, DIAPH1, CYB5B, LOC440600, KLRB1, DSCAM, STK39
